Gene set: CHERP
Species: Homo sapiens
Database: Enrichr library BioPlex 2017
Set type: proteins that physically interact with the named protein or belong to its complex
Resource: http://bioplex.hms.harvard.edu/

Genes (11):
ZRSR2, H1-6, RPS2, RBM17, FGFR2, PLOD1, WDFY2, SNRPE, RPS8, JMJD6, FGF8
